Signature: Stomach_Saito09_15genes_aa
Species: Homo sapiens
Database: GeneSigDB
Description: Figure 1(a) Expression patterns of Alu-associated microRNAs (miRNAs) in Humangastric cancer cells treated with 5-aza-20-deoxycytidine (5-Aza-CdR) and 4-phenylbutyric acid (PBA); miRNAs upregulated by 5-Aza-CdR and PBA in AGS and T24 cells (microarray analysis).
Tissue: Stomach
Study organism: Human
Platform: miRNA Array
Source paper: PMID 19503096, Figure1aa1

Genes (10):
MIR520A, MIR517A, MIR526B, MIR517B, MIR127, MIR518B, MIR520H, MIR525, MIR524, MIR520G
